# syndromic intellectual disability

Organism: Mus musculus
Source: Rat Genome Database disease ontology annotations
Evidence codes: IAGP association of genotype and phenotype; ISO sequence orthology

An intellectual disability that is characterized by the presence of associated medical and behavioral sign and symptoms.

Genes annotated directly (27):
- Adarb1 (adenosine deaminase, RNA-specific, B1): ISO from ClinVar PMID:25741868
- Asxl2 (ASXL transcriptional regulator 2): ISO from ClinVar PMID:25741868
- Asxl3 (ASXL transcriptional regulator 3): ISO from ClinVar PMID:25741868
- Auts2 (autism susceptibility candidate 2): ISO from ClinVar PMID:25741868
- Baz1b (bromodomain adjacent to zinc finger domain, 1B): ISO from ClinVar PMID:25741868
- Bptf (bromodomain PHD finger transcription factor): ISO from ClinVar PMID:25741868
- Brd4 (bromodomain containing 4): ISO from ClinVar PMID:25741868
- Brpf1 (bromodomain and PHD finger containing, 1): IAGP from MouseDO
- Ccdc82 (coiled-coil domain containing 82): ISO from ClinVar PMID:25741868
- Cdk13 (cyclin dependent kinase 13): ISO from ClinVar PMID:25741868
- Ddb1 (damage specific DNA binding protein 1): ISO from ClinVar PMID:25741868
- H1f4 (H1.4 linker histone, cluster member): ISO from ClinVar PMID:25741868
- Hdac9 (histone deacetylase 9): ISO from ClinVar PMID:25741868
- Kif1a (kinesin family member 1A): ISO from ClinVar PMID:25265257
- Kif21b (kinesin family member 21B): ISO from ClinVar PMID:25741868
- Kmt2c (lysine (K)-specific methyltransferase 2C): ISO from ClinVar PMID:25741868
- Med12 (mediator complex subunit 12): ISO from ClinVar PMID:25741868
- Meis2 (Meis homeobox 2): ISO from ClinVar PMID:24678003
- Naa15 (N(alpha)-acetyltransferase 15, NatA auxiliary subunit): ISO from ClinVar PMID:25741868
- Nsd2 (nuclear receptor binding SET domain protein 2): ISO from ClinVar PMID:25741868
- Ophn1 (oligophrenin 1): IAGP from MouseDO
- Pigl (phosphatidylinositol glycan anchor biosynthesis, class L): ISO from ClinVar PMID:11438011
- Rai1 (retinoic acid induced 1): ISO from ClinVar PMID:25741868
- Ssbp3 (single-stranded DNA binding protein 3): ISO from ClinVar PMID:25741868
- Syt1 (synaptotagmin I): ISO from ClinVar PMID:25741868
- Tlk2 (tousled-like kinase 2 (Arabidopsis)): ISO from ClinVar PMID:25741868
- Trio (triple functional domain (PTPRF interacting)): ISO from ClinVar PMID:25741868

Genes annotated directly: ISO from ClinVar (5):
Fhip2a, Kat6a, Kdm3b, Pth2r, Wdfy3

Further genes annotated to more specific terms (91):
- Acaca (acetyl-Coenzyme A carboxylase alpha)
- Aff2 (AF4/FMR2 family, member 2)
- Anapc7 (anaphase promoting complex subunit 7)
- Ap1s2 (adaptor-related protein complex 1, sigma 2 subunit)
- Arhgap35 (Rho GTPase activating protein 35)
- Arhgap5 (Rho GTPase activating protein 5)
- Arhgef2 (Rho/Rac guanine nucleotide exchange factor 2)
- Arx (aristaless related homeobox)
- Atp6ap2 (ATPase, H+ transporting, lysosomal accessory protein 2)
- Atrx (ATRX, chromatin remodeler)
- Camta1 (calmodulin binding transcription activator 1)
- Cask (calcium/calmodulin dependent serine protein kinase)
- Cdkl5 (cyclin dependent kinase like 5)
- Clcn4 (chloride channel, voltage-sensitive 4)
- Cnksr2 (connector enhancer of kinase suppressor of Ras 2)
- Cstf2 (cleavage stimulation factor, 3' pre-RNA subunit 2)
- Ctcf (CCCTC-binding factor)
- Cul4b (cullin 4B)
- Ddx3x (DEAD box helicase 3, X-linked)
- Dhcr24 (24-dehydrocholesterol reductase)
- Dhdds (dehydrodolichyl diphosphate synthase)
- Dhtkd1 (dehydrogenase E1 and transketolase domain containing 1)
- Dnmt3a (DNA methyltransferase 3A)
- Eif2s3x (eukaryotic translation initiation factor 2, subunit 3, structural gene X-linked)
- Fam50a (family with sequence similarity 50, member A)
- Fgd1 (FYVE, RhoGEF and PH domain containing 1)
- Fgf13 (fibroblast growth factor 13)
- Fgfr1 (fibroblast growth factor receptor 1)
- Foxp1 (forkhead box P1)
- Fryl (FRY like transcription coactivator)
- Gabbr2 (gamma-aminobutyric acid type B receptor subunit 2)
- Glra2 (glycine receptor, alpha 2 subunit)
- Gria3 (glutamate receptor, ionotropic, AMPA3 (alpha 3))
- Hdac8 (histone deacetylase 8)
- Hivep2 (human immunodeficiency virus type I enhancer binding protein 2)
- Hnrnph2 (heterogeneous nuclear ribonucleoprotein H2)
- Hs6st2 (heparan sulfate 6-O-sulfotransferase 2)
- Hsd17b10 (hydroxysteroid (17-beta) dehydrogenase 10)
- Huwe1 (HECT, UBA and WWE domain containing 1)
- Igbp1 (immunoglobulin (CD79A) binding protein 1)
- Igsf10 (immunoglobulin superfamily, member 10)
- Iqsec2 (IQ motif and Sec7 domain 2)
- Kdm5c (lysine demethylase 5C)
- Klb (klotho beta)
- Las1l (LAS1-like (S. cerevisiae))
- Mast1 (microtubule associated serine/threonine kinase 1)
- Mecp2 (methyl CpG binding protein 2)
- Med13l (mediator complex subunit 13-like)
- Msl3 (MSL complex subunit 3)
- Mtss2 (MTSS I-BAR domain containing 2)
- Nkap (NFKB activating protein)
- Nono (non-POU-domain-containing, octamer binding protein)
- Nphp1 (nephronophthisis 1 (juvenile) homolog (human))
- Nr2f1 (nuclear receptor subfamily 2, group F, member 1)
- Nrxn1 (neurexin I)
- Pcgf2 (polycomb group ring finger 2)
- Phf6 (PHD finger protein 6)
- Phf8 (PHD finger protein 8)
- Pitx2 (paired-like homeodomain transcription factor 2)
- Pola1 (polymerase (DNA directed), alpha 1)
- Pqbp1 (polyglutamine binding protein 1)
- Prps1 (phosphoribosyl pyrophosphate synthetase 1)
- Ptchd1 (patched domain containing 1)
- Rab39b (RAB39B, member RAS oncogene family)
- Rab3gap1 (RAB3 GTPase activating protein subunit 1)
- Rab3gap2 (RAB3 GTPase activating protein subunit 2)
- Rbmx (RNA binding motif protein, X chromosome)
- Rlim (ring finger protein, LIM domain interacting)
- Rmnd1 (required for meiotic nuclear division 1 homolog)
- Rpl10 (ribosomal protein L10)
- Satb2 (special AT-rich sequence binding protein 2)
- Scaf4 (SR-related CTD-associated factor 4)
- Shroom4 (shroom family member 4)
- Slc9a6 (solute carrier family 9 (sodium/hydrogen exchanger), member 6)
- Slc9a7 (solute carrier family 9 (sodium/hydrogen exchanger), member 7)
- Smarce1 (SWI/SNF related BAF chromatin remodeling complex subunit E1)
- Sms (spermine synthase)
- Sptan1 (spectrin alpha, non-erythrocytic 1)
- Stag2 (STAG2 cohesin complex component)
- Taf1 (TATA-box binding protein associated factor 1)
- Thoc2 (THO complex 2)
- Tubb3 (tubulin, beta 3 class III)
- Ube2a (ubiquitin-conjugating enzyme E2A)
- Ube3b (ubiquitin protein ligase E3B)
- Upf3b (UPF3 regulator of nonsense transcripts homolog B (yeast))
- Usp9x (ubiquitin specific peptidase 9, X chromosome)
- Wnk3 (WNK lysine deficient protein kinase 3)
- Zc4h2 (zinc finger, C4H2 domain containing)
- Zdhhc9 (zinc finger, DHHC domain containing 9)
- Zfx (zinc finger protein X-linked)
- Zmym3 (zinc finger, MYM-type 3)

Identifier: DOID:0050888
Parent terms: is a intellectual disability
Child terms with annotated genes: syndromic X-linked intellectual disability (67); Pan-Chung-Bellen syndrome (1); Fliedner-Zweier syndrome (1); desmosterolosis (1); Ferguson-Bonni neurodevelopmental syndrome (1); impaired intellectual development and distinctive facial features with or without cardiac defects (2); neurodevelopmental disorder with midbrain and hindbrain malformations (1); developmental delay and seizures with or without movement abnormalities (2); intellectual developmental disorder with ocular anomalies and distinctive facial features (1); intellectual disability-severe speech delay-mild dysmorphism syndrome (1); Pitt-Hopkins-like syndrome 2 (1); mega-corpus-callosum syndrome with cerebellar hypoplasia and cortical malformations (1); Kaufman oculocerebrofacial syndrome (1); Bosch-Boonstra-Schaaf optic atrophy syndrome (1); Tatton-Brown-Rahman syndrome (2); Turnpenny-Fry Syndrome (1); Martsolf Syndrome (8); Neurodevelopmental Disorder with Poor Language and Loss of Hand Skills (1)
